Regulon: AGL6 binding targets
Species: Arabidopsis thaliana
Database: Plant Cistrome DAP-seq (O'Malley et al. 2016)
Family: MADS
Product: AGAMOUS-like 6
GEO sample: GSM1925402
Assay: DAP-seq on native, methylated leaf genomic DNA
Peaks: 709
Target rule: peak summit from 1,000 bp upstream to 200 bp downstream of the gene start

Genes with a peak near their start (274):
AT3G32930, AT5G10745, AT5G40670, AT1G32600, AT5G39970, FER, AT2G46995, AT3G19680, AT1G68600, AT4G09100, AT3G50210, AT1G77270, PR5, PAB7, PHO1, AT5G46680, TOC132, AT5G58900, AT3G44810, AT1G43145, AT1G08592, AT5G06060, AT1G53030, AT1G21670, AT1G10745,
AT5G28052, AT5G13340, TUBG1, AT4G25845, AT3G12760, PRF1, AT1G09600, PDK, AO4, AT3G32920, AT1G77530, NAC067, AT5G11900, AT3G60150, FHY3, AT2G24360, TUB4, AT1G74300, AT5G44910, PUB49, AT1G10740, MIR390a, AT1G56555, GRP2B, AT4G34910,
AT5G55220, AT5G46710, ZIP2, AGL20, LCR2, SUP, MES19, GlcNAc1pUT1, BZIP17, ABCC3, AT3G11740, CCR1, GL3, DPD1, AT2G31810, AT5G21280, PAP21, VIM2, AT3G14380, XYL4, AT3G60560, UGT73B3, AT5G10740, ASB1, ORP4B,
AT5G35580, XDH2, AT2G19210, AT2G25320, AT5G43960, ELF8, AT1G74330, AT5G47430, AT1G12170, AT1G32740, NAC083, AT5G04000, MTM2, AT1G44010, AT5G24710, AT5G54375, AT1G52660, ATFP8, AT2G31800, AT1G54620, AT1G77525, RPF3, A/N-InvA, AT2G03290, NRAMP6,
AT4G19590, AT5G44580, AT4G30020, RALFL25, AT4G19740, AT1G53035, AT3G61660, AT5G08440, AT5G64110, AT1G48070, AT3G14220, AT1G31760, JAL31, AT2G03040, AT5G28919, AT4G22233, SAT32, SOT7, AT4G35837, AT2G46000, AT1G27890, AT3G21330, AT2G39640, AT5G57760, AT3G51210,
BT2, AT5G24010, AT3G05050, GSTL3, CYSD1, AT4G30830, AT5G59450, AT1G64710, AGO3, AP3, AT5G13350, AT5G54585, PER4, UBQ9, AT4G02480, AIL7, AT1G77260, SNRK2.10, SUS1, AT2G01023, AT5G55620, ESP, AT1G02460, WRKY64, AT2G19460,
AT3G49420, 4CL1, AT5G42740, AGL30, QC, AT5G53020, ARLA1D, DEG3, AT3G22180, AT2G17880, AT3G06000, MSL6, ATG18C, UMAMIT31, SHP2, FZR2, AT5G35090, AT1G31670, AT2G30780, KCR1, AT3G58690, AT4G35840, BGLU21, AT4G29905, RD26,
RAD54, emb1379, NRT1:2, AT1G80810, MIR156a, HCF106, SVB, LBD35, AT1G74010, RPS14, CYP71A15, AT5G06130, AT5G52430, TPS11, AT1G24220, HAC5, GA2OX8, AT2G23680, MIR400, AT1G12180, AT2G34050, AT5G67550, AT4G03600, LEC1, BRM,
AT1G05950, AT5G57640, AT1G68570, AT3G53235, AT3G27470, AT5G56690, PUM6, AT3G21690, AGL19, CRF11, CEP3, PIS2, AT5G57567, NCS1, GAI, EMB93, TUA4, AT1G24650, GT13, AT4G09950, MYB14, CIPK26, CSLD6, AT5G49260, TAP38,
AT1G35375, CLE27, AT3G23270, AT5G65990, AT3G62930, AT4G02180, FP6, SGF29a, AT3G20015, AT4G14301, AT1G32583, AT1G22180, AT1G64870, PEPC1, AGL38, AT5G41380, AT3G57680, BGLU44, AT5G23610, TOM22-V, TT16, AT3G45673, AT1G48080, CIL, PGR3,
AT3G47800, AT4G18255, AT3G18020, AT5G40660, AT4G25090, AT5G44590, RHD4, AT5G46670, AT3G03400, BBX13, AT4G03630, TGG1, MYB110, ST4C, AT5G07160, IAA9, AT1G22460, AT2G08986, HB22, AT5G44345, AT3G03776, YUC2, AT3G04550, AT4G25885
